Organism: Mus musculus
Source: miEAA, miRBase Seed family mature

microRNAs (1):
- mmu-miR-12186-5p

microRNA set: GGGACUC
